Relations of Homo sapiens ATP6V1F in MSigDB transcription factor motif sets, through Pathway Commons

ATP6V1F has its expression controlled by SREBF1.